# MP_DECREASED_CRANIUM_LENGTH

Organism: Mus musculus
Source: MSigDB 2026.2.Mm, Mammalian Phenotype Ontology

having a decreased dorsal-to-ventral distance of the cranium

Members (23):
- Smoc2 (SPARC related modular calcium binding 2)
- Alx1 (ALX homeobox 1)
- Bbs5 (Bardet-Biedl syndrome 5)
- Sox9 (SRY (sex determining region Y)-box 9)
- Mmp16 (matrix metallopeptidase 16)
- Pappa2 (pappalysin 2)
- Map2k1 (mitogen-activated protein kinase kinase 1)
- Fgfr2 (fibroblast growth factor receptor 2)
- Fgfr3 (fibroblast growth factor receptor 3)
- Lztr1 (leucine-zipper-like transcriptional regulator, 1)
- Bmp5 (bone morphogenetic protein 5)
- Pfas (phosphoribosylformylglycinamidine synthase (FGAR amidotransferase))
- Ddx10 (DEAD box helicase 10)
- Cpap (centrosome assembly and centriole elongation protein)
- Rps6ka3 (ribosomal protein S6 kinase A3)
- Mmp14 (matrix metallopeptidase 14 (membrane-inserted))
- Kras (Kras proto-oncogene, GTPase)
- Hmga2 (high mobility group AT-hook 2)
- Dym (dymeclin)
- Npr2 (natriuretic peptide receptor 2)
- Rpl5 (ribosomal protein L5)
- Ogt (O-linked N-acetylglucosamine (GlcNAc) transferase (UDP-N-acetylglucosamine:polypeptide-N-acetylglucosaminyl transferase))
- Ptpn11 (protein tyrosine phosphatase, non-receptor type 11)

Exact source: MP:0011862
